# mitotic recombination

Organism: Dictyostelium discoideum
Source: Gene Ontology annotations
Aspect: biological process
Evidence codes: IBA biological aspect of ancestor; ISS sequence or structural similarity

The exchange, reciprocal or nonreciprocal, of genetic material between one DNA molecule and a homologous DNA region that occurs during mitotic cell cycles.

Genes annotated directly (1):
- msh3 (DNA mismatch repair protein): acts upstream of or within, ISS

Genes annotated directly: involved in, IBA (8):
- DDB_G0269406 (hypothetical protein)
- msh2 (DNA mismatch repair protein)
- ercc4 (DNA excision repair protein 4)
- DDB_G0273139 (hypothetical protein)
- ercc1 (DNA excision repair protein 1)
- xrcc3 (AAA ATPase domain-containing protein)
- DDB_G0287069 (hypothetical protein)
- DDB_G0273611 (hypothetical protein)

Further genes annotated to more specific terms (1):
rad50

Identifier: GO:0006312
Parent terms: is a DNA recombination
Child terms with annotated genes: telomere maintenance via recombination (1)
